Organism: Homo sapiens
Source: MSigDB 2026.2.Hs, Human Phenotype Ontology

Members (22):
ADH5 CLN8 COX15 DPH5 EPRS1 FDXR GLB1 HSD17B4 LRPPRC MAL MECP2 MSL2 NDUFA6 NFU1 NGLY1 OPA1 POLR3GL POLR3K SELENOI SNAPC4 STN1 TRAPPC6B

Gene list: HP_MOTOR_REGRESSION
Motor regression. Loss of previously achieved motor skills, as manifested by loss of developmental motor milestones. [PMID:27354457, PMID:31737722]
Exact source: HP:0033044
